# NADP+ biosynthetic process

Organism: Pseudomonas aeruginosa PAO1
Source: Gene Ontology annotations
Aspect: biological process
Evidence codes: IBA biological aspect of ancestor; IEA electronic annotation

The chemical reactions and pathways resulting in the formation of nicotinamide adenine dinucleotide phosphate (NADP+) from NAD+. NADP+ is a coenzyme that interconverts with its reduced form, NADPH, in many redox and biosynthetic reactions.

Genes annotated directly (3):
- PA1572 (hypothetical protein): involved in, IEA
- PA3088 (NAD kinase): involved in, IEA; IBA
- PA4149 (hypothetical protein): involved in, IEA

Identifier: GO:0006741
Synonyms: NADP (oxidized) biosynthesis; NADP (oxidized) biosynthetic process; NADP (reduced) biosynthesis; NADP (reduced) biosynthetic process; NADP anabolism; NADP biosynthesis
Parent terms: is a purine nucleotide biosynthetic process; is a NADP+ metabolic process; is a nicotinamide nucleotide biosynthetic process; is a NAD+ metabolic process
